RFPL3 (Homo sapiens): relations recorded in curated interaction databases

RFPL3 interacts with ASNSD1 (IntAct/BioGRID) [PMID 26186194, 28514442, 33961781]; C3orf62 (IntAct/BioGRID) [PMID 32296183]; CREBBP (BioGRID) [PMID 26318425]; DAB2IP (IntAct/BioGRID) [PMID 26186194, 28514442, 33961781]; DDIT4L (IntAct/BioGRID) [PMID 32296183]; EIF1AX (IntAct/BioGRID) [PMID 32296183]; HSPB2 (IntAct/BioGRID) [PMID 32296183]; HSPB2-C11orf52 (BioGRID) [PMID 32296183]; IPO13 (BioGRID) [PMID 33082305]; LNX1 (IntAct/BioGRID) [PMID 25416956]; PFDN4 (IntAct/BioGRID) [PMID 32296183]; POF1B (IntAct/BioGRID) [PMID 32296183]; RFPL1 (IntAct/BioGRID) [PMID 26186194, 28514442, 33961781]; RFPL2 (IntAct/BioGRID) [PMID 26186194, 28514442, 33961781]; RGP1 (IntAct/BioGRID) [PMID 32296183]; SLAIN1 (IntAct/BioGRID) [PMID 32296183]; TLK2 (IntAct/BioGRID) [PMID 26186194, 28514442, 33961781]; TP53 (BioGRID) [PMID 32807901]; UBE2I (BioGRID) [PMID 25416956].